microRNA set: GGACCCG
Species: Mus musculus
Database: miEAA, miRBase Seed family mature

microRNAs (1):
mmu-miR-711
